microRNA set: TGDS
Species: Homo sapiens
Database: miEAA, NPInter mature

microRNAs (8):
- hsa-miR-147b-3p
- hsa-miR-29a-5p
- hsa-miR-29b-2-5p
- hsa-miR-338-3p
- hsa-miR-340-5p
- hsa-miR-409-5p
- hsa-miR-410-3p
- hsa-miR-665
